Therapeutic Target Database, clinical trial target

Drugs by highest clinical status
Phase 3: Murepavadin (antagonist)

Function: Together with LptE, is involved in the assembly of lipopolysaccharide (LPS) at the surface of the outer membrane.
Class: LptD family
Synonyms: ostA; Pseudo imp
Gene: Pseudo lptD
Target: Pseudomonas LPS-assembly protein LptD (Pseudo lptD)
